Anatomic Associations WormBase 2018
Organism: Caenorhabditis elegans
Source: WormEnrichr
Each entry lists genes associated with an anatomical structure.

VD9(WBbt:0004593): unc-55, npr-1, ced-10, unc-46, unc-25, unc-47
VD8(WBbt:0004597): unc-55, npr-1, ced-10, unc-46, unc-25, unc-47
VD7(WBbt:0004598): unc-55, npr-1, ced-10, unc-46, unc-25, unc-47
VD6(WBbt:0004599): unc-55, npr-1, ced-10, unc-46, unc-25, unc-47
VD5(WBbt:0004601): unc-55, npr-1, ced-10, unc-46, unc-25, unc-47
VD4(WBbt:0004603): unc-55, npr-1, ced-10, unc-46, unc-25, unc-47
VD3(WBbt:0004605): unc-55, npr-1, ced-10, unc-46, unc-25, unc-47
VD2(WBbt:0004607): unc-55, npr-1, ced-10, unc-46, unc-25, unc-47
VD1(WBbt:0004609): unc-55, npr-1, ced-10, unc-46, unc-25, unc-47
DD5(WBbt:0004825): npr-1, ced-10, lev-8, unc-46, unc-25, unc-47, coq-8
DD4(WBbt:0004826): npr-1, ced-10, lev-8, unc-46, unc-25, unc-47, coq-8
DD3(WBbt:0004837): npr-1, ced-10, lev-8, unc-46, unc-25, unc-47, coq-8, efn-2
DD2(WBbt:0004838): npr-1, ced-10, lev-8, unc-46, unc-25, unc-47, coq-8, ptl-1
e2(WBbt:0003716): pax-1, ref-1, ceh-2, cyp-33E2, dgn-1
R9stR(WBbt:0003962): ram-5, ceh-13, sin-3, mab-7, unc-130
ray structural cell(WBbt:0008276): ram-5, ceh-13, sin-3, mab-21, mab-7, unc-130, plx-2
R9stL(WBbt:0003964): ram-5, ceh-13, sin-3, mab-7, unc-130
R7stR(WBbt:0003996): ram-5, ceh-13, sin-3, mab-7, unc-130, plx-2
R7stL(WBbt:0003998): ram-5, ceh-13, sin-3, mab-7, unc-130, plx-2
R5stR(WBbt:0004019): ram-5, ceh-13, sin-3, mab-7, unc-130, plx-2
R5stL(WBbt:0004020): ram-5, ceh-13, sin-3, mab-7, unc-130, plx-2
PVNR(WBbt:0004083): mps-3, ceh-14, unc-17, unc-3, unc-73, pdf-1, mpz-1
PVN(WBbt:0008275): mps-3, ceh-14, unc-17, unc-3, unc-73, pdf-1, mpz-1
PVNL(WBbt:0004084): mps-3, ceh-14, unc-17, unc-3, unc-73, pdf-1, mpz-1
TL.a(WBbt:0006994): tcl-2, psa-3, lin-17, dpy-22, let-19, ceh-20, mom-2
TR.a(WBbt:0006995): tcl-2, psa-3, lin-17, dpy-22, let-19, ceh-20, mom-2
TL.p(WBbt:0006996): tcl-2, psa-3, lin-17, dpy-22, let-19, ceh-20, mom-2, tlp-1
TR.p(WBbt:0006997): tcl-2, psa-3, lin-17, dpy-22, let-19, ceh-20, mom-2, tlp-1
G1(WBbt:0004780): let-23, ceh-22, cye-1, lin-12, lin-26, efn-2
G cell(WBbt:0008599): let-23, ceh-22, cye-1, lin-12, lin-26, efn-2
Z1.a hermaphrodite(WBbt:0007022): daf-3, nhr-25, ceh-22, cye-1, lin-26
labial sensillum(WBbt:0005107): pros-1, daf-1, bus-18, nid-1, igcm-1
M.dlpaa(WBbt:0007166): egl-15, dig-1, ceh-34, cye-1, unc-73
male sex myoblast(WBbt:0008604): egl-15, dig-1, ceh-34, cye-1, unc-73
M.drpaa(WBbt:0007174): egl-15, dig-1, ceh-34, cye-1, unc-73
ABaraappa(WBbt:0005978): ref-1, pha-4, ceh-36, elt-6, pes-1, egl-18
ABaraappaa(WBbt:0006636): hlh-2, ceh-36, ngn-1, elt-6, egl-18
PVX(WBbt:0004063): nlp-14, cho-1, unc-17, pag-3, egl-5
PDC(WBbt:0004384): ntc-1, mab-5, cho-1, unc-17, pdf-1
PC neuron(WBbt:0005473): gar-3, unc-103, unc-7, cho-1, unc-17
